GO term: negative regulation of actin filament polymerization
Species: Candida parapsilosis CDC317
Database: Gene Ontology annotations
Description: Any process that stops, prevents, or reduces the frequency, rate or extent of actin polymerization.
Identifier: GO:0030837
Synonyms: down regulation of actin filament polymerization; down-regulation of actin filament polymerization; downregulation of actin filament polymerization; negative regulation of actin polymerization
Parent terms: is a regulation of actin filament polymerization; is a negative regulation of protein polymerization; is a negative regulation of cytoskeleton organization; is a negative regulation of supramolecular fiber organization
Regulates: negatively regulates actin filament polymerization
Aspect: biological process
Evidence codes: IEA electronic annotation

Genes annotated directly (1):
- CPAR2_104330 (uncharacterized protein): acts upstream of or within, IEA
